GO term: maintenance of presynaptic active zone structure
Species: Xenopus tropicalis
Database: Gene Ontology annotations
Description: A process which maintains the organization and the arrangement of proteins at the active zone to ensure the fusion and docking of vesicles and the release of neurotransmitters.
Identifier: GO:0048790
Synonyms: maintenance of pre-synaptic active zone structure
Parent terms: is a maintenance of synapse structure; is a presynaptic active zone organization
Aspect: biological process
Evidence codes: IBA biological aspect of ancestor

Genes annotated directly (1):
- erc1 (ELKS/RAB6-interacting/CAST family member 1): involved in, IBA
